# Laurence-Moon syndrome

Organism: Xenopus laevis
Source: Alliance of Genome Resources disease annotations
Evidence codes: IEA electronic annotation

A syndrome characterized by pituitary dysfunction, childhood onset ataxia, peripheral neuropathy, spastic paraplegia, and chorioretinopathy that has material basis in homozygous or compound heterozygous mutation in the PNPLA6 gene on chromosome 19p13.2.

Associated genes (2):
- pnpla6.S (patatin like phospholipase domain containing 6 S homeolog): implicated via orthology, IEA based on PNPLA6 (Hsa)
- pnpla6.L (patatin like phospholipase domain containing 6 L homeolog): implicated via orthology, IEA based on PNPLA6 (Hsa)

Identifier: DOID:1930
Synonyms: LNMS
Parent terms: is a autosomal recessive disease; is a hypothalamic disease; is a syndrome; is a Multiple Abnormalities
